ZNF683 (zinc finger protein 683)
Homo sapiens, ChEA3 tissue library, ovary

Content: genes co-expressed with the factor in samples of this tissue

Co-expressed genes (300):
KRT18P31, PRR23C, RP11-390M11.1, ZNF438, HAVCR2, TMEM213, NIM1K, MTCO1P25, GAPDHP46, SEC14L5, SERINC4, PDE4DIPP4, RPS20P24, GLRA3, FTH1P20, RP4-575N6.2, AL023806.1, AC004893.10, RSKR, LILRA2, DPH3P2, RPS27AP2, KAT2A, CTD-3035D6.1, MYCT1,
RPL13P4, OR52X1P, FBXO15, GAB3, ZNF807P, DOCK11P1, DHX9P1, NANOGNBP3, GS1-44D20.1, RP5-827C21.1, LILRB5, SLC25A45, SOCS7, RPS8P3, ATXN1, RP11-506B6.7, TRNT1, TERB1, CTD-2540L5.9, CHEK1, GJD4, FTH1P23, HSP90AB3P, TLR5, CTD-2014B16.2,
RP11-293A21.2, FEM1AP4, RP11-416N13.1, RP11-388M20.7, NPIPA8, NBPF3, RP11-176H8.1, SNX18P3, SLC35G4, PAIP1P1, HNRNPA1P68, MTND2P12, EEF1A1P22, PABPC1L2B, RALGAPA2, AC003002.6, ZNF577, RABL2A, SWAP70, UTY, SUZ12P1, DSTNP4, RP11-274J7.3, PALM2AKAP2, RP11-635O16.1,
CTSW, RP11-96L14.7, NAT8B, SETP4, CTD-2057J6.2, TTC23, KRT18P57, ADAM21P1, CNOT7P2, RAC1P6, CFAP46, RP11-206P5.1, OR10AB1P, VN1R1, TUBGCP5, ENO1P3, AC112198.1, RBM22P1, RPL23AP93, CLEC7A, IGBP1P3, P2RX3, ACE3P, ALOX12P1, NOL12,
RP11-277I20.3, NOC2LP2, FANCE, RP11-211N8.3, AC005255.6, RP5-828K20.1, RP11-261C10.8, DEFA10P, RPL7P41, AC009274.6, KCNQ5, PECR, TNPO1P3, HNRNPA1P14, FKBP14, POU6F1, IGBP1P5, ACBD4, LRTOMT, TTC29, ZNF835, OR7E101P, MUC6, EEF1A1P15, EIF4A1P8,
SUGT1P2, AC008746.5, RP11-700P18.1, CALML4, RP11-611L7.2, SLC6A3, DOK2, MTCO3P22, RP11-578F21.3, FRMPD1, COL6A4P2, SPDYE9, CD300A, ENO1P2, ZNF326, FOXR2, GAPDHP75, PODNL1, MAST1, RHOT1P1, BCO2, RP1-232L22__B.1, HSH2D, MRPL48P1, CTD-2521M24.4,
AC110926.4, DDX31, PTDSS1, CYP7B1, NPAP1P2, DENND2D, AGO2, DUOX1, LAGE3P1, RP11-492I2.1, FSAF1, FAR2P2, DUX4L51, NPIPA5, SDF2, MAP3K6, SUCLG2P2, KIF4B, RPL23AP36, MTND5P11, HRNR, OR51G2, ZNF544, RP4-730K3.3, MIOX,
CTB-167G5.6, CFL1P2, LINC03042, ZNF415P1, SHC3, PAEP, RP11-357K9.2, CD163, LRRC2, FOXI3, MSNP1, KRT8P12, HSP90AA2P, TMEM78, ZNF549, SAYSD1, MKRN5P, NPM1P26, GFRA2, DLEU1, XRRA1, VIPR2, ITK, PTPN6, CT45A2,
CHST5, MRLN, ANKRD13C, PDHX, APOD, FDPSP8, PRAMEF2, NYX, AC003006.7, ZNF667, LRIG2, PGAM4, RP11-497H16.5, RP11-1264N5.1, FSCB, HMGB1P27, PIK3C2B, FDPSP7, TM4SF20, NFE2, RPL23AP32, SH2D1B, CCDC116, RPL5P4, GJD2,
RPL23AP34, VWA5B1, PEX5L, SPATA7, TBX6, ZNF70, ZIM3, SETD4, ZNF347, CWH43, RALGAPA1P1, NCR3, TBC1D32, METTL5, ZNF665, RP11-483G21.3, DEAF1, FFAR2, SERF1A, CUZD1, CENPIP1, ZBTB3, RFT1, SPECC1, RPS6P25,
NDUFA5P11, TRIM7, LGMN, PCDHB1, FAM90A27P, RCC2P7, RP11-390P2.2, MTCO1P55, HMGB3P8, AF011889.5, SPATA3, CMKLR1, RP11-20L24.1, RNF122, CT45A11P, GIN1, SNRPD1, TMEM186, PRORSD1P, CRYGN, EEPD1, AF111168.1, IL17RD, TPST1, VPS33A,
TRIM22, PLEKHD1, SPDYE11, STEEP1, POMZP3, KIF19, RP11-578O24.2, KLHL2, LANCL3, TMEM256-PLSCR3, LINC00674, PRKCE, MTMR14, AIPL1, ABCB10P1, SNX29P1, EEF1A1P3, ZP4, TSPO2, SLC1A2, MTO1, CIRBP, RALGPS1, HCG27, RP11-227D13.2
